Gene list: Microphthalmia mental deficiency
Species: Homo sapiens
Database: Enrichr library Rare Diseases GeneRIF Gene Lists
Set type: genes associated with a disease
Resource: https://www.ncbi.nlm.nih.gov/gene/about-generif

Genes (27):
C12orf57, DPYD, EFHC2, GJA1, HMGB3, INPP5K, KDM6A, KMT2A, KMT2D, MAB21L2, MAOB, MIR137, NAA10, NHS, OTX2, PUF60, RAB3GAP1, RAB3GAP2, RARB, SMARCA4, SNX3, SOX2, SOX3, STRA6, TENM3,
TP53BP2, ZEB2
